# establishment of spindle orientation

Organism: Danio rerio
Source: Gene Ontology annotations
Aspect: biological process
Evidence codes: IBA biological aspect of ancestor

Any process that set the alignment of spindle relative to other cellular structures.

Genes annotated directly (2):
- llgl2 (LLGL scribble cell polarity complex component 2): involved in, IBA
- llgl1 (LLGL scribble cell polarity complex component 1): involved in, IBA

Further genes annotated to more specific terms (15):
- pafah1b1a (platelet-activating factor acetylhydrolase 1b, regulatory subunit 1a)
- scrib (scribble planar cell polarity protein)
- vangl2 (VANGL planar cell polarity protein 2)
- ift88 (intraflagellar transport 88 homolog)
- hoxb1b (homeobox B1b)
- ndel1b (nudE neurodevelopment protein 1-like 1b)
- prkci (protein kinase C, iota)
- dctn1b (dynactin subunit 1b)
- wnt11f2 (wnt 11, family member 2)
- spdl1 (spindle apparatus coiled-coil protein 1)
- wtip (WT1 interacting protein)
- pafah1b1b (platelet-activating factor acetylhydrolase 1b, regulatory subunit 1b)
- ndel1a (nudE neurodevelopment protein 1-like 1a)
- odad3 (outer dynein arm docking complex subunit 3)
- numa1 (nuclear mitotic apparatus protein 1)

Identifier: GO:0051294
Synonyms: orienting of spindle; spindle orientation
Parent terms: is a establishment of spindle localization; part of establishment of cell polarity
Child terms with annotated genes: establishment of mitotic spindle orientation (15)
